PC(15:0/20:0)
Homo sapiens, Harmonizome dataset HMDB Metabolites of Enzymes

Link: http://www.hmdb.ca/metabolites/HMDB07944
Set type: metabolite
Association: protein-metabolite associations by manual literature curation
Measurement: association by literature curation

Genes (77):
- ABCB4 (ATP binding cassette subfamily B member 4)
- APOA5 (apolipoprotein A5)
- ARFGAP1 (ARF GTPase activating protein 1)
- ATP10A (ATPase phospholipid transporting 10A (putative))
- ATP10B (ATPase phospholipid transporting 10B (putative))
- ATP10D (ATPase phospholipid transporting 10D (putative))
- ATP11A (ATPase phospholipid transporting 11A)
- ATP11B (ATPase phospholipid transporting 11B (putative))
- ATP11C (ATPase phospholipid transporting 11C (ATP11C blood group))
- ATP8A1 (ATPase phospholipid transporting 8A1)
- ATP8A2 (ATPase phospholipid transporting 8A2)
- ATP8B1 (ATPase phospholipid transporting 8B1)
- ATP8B2 (ATPase phospholipid transporting 8B2)
- ATP8B3 (ATPase phospholipid transporting 8B3)
- ATP8B4 (ATPase phospholipid transporting 8B4 (putative))
- ATP9A (ATPase phospholipid transporting 9A)
- BDH1 (3-hydroxybutyrate dehydrogenase 1)
- CEPT1 (choline/ethanolamine phosphotransferase 1)
- CHKA (choline kinase alpha)
- CHPT1 (choline phosphotransferase 1)
- CLC (Charcot-Leyden crystal galectin)
- LCAT (lecithin-cholesterol acyltransferase)
- LPCAT1 (lysophosphatidylcholine acyltransferase 1)
- LPCAT2 (lysophosphatidylcholine acyltransferase 2)
- LPCAT3 (lysophosphatidylcholine acyltransferase 3)
- LRAT (lecithin retinol acyltransferase)
- LYPLA1 (lysophospholipase 1)
- LYPLA2 (lysophospholipase 2)
- MOGAT2 (monoacylglycerol O-acyltransferase 2)
- PCTP (phosphatidylcholine transfer protein)
- PCYT1A (phosphate cytidylyltransferase 1A, choline)
- PCYT1B (phosphate cytidylyltransferase 1B, choline)
- PEBP1 (phosphatidylethanolamine binding protein 1)
- PEBP4 (phosphatidylethanolamine binding protein 4)
- PEMT (phosphatidylethanolamine N-methyltransferase)
- PITPNA (phosphatidylinositol transfer protein alpha)
- PITPNB (phosphatidylinositol transfer protein beta)
- PITPNM1 (phosphatidylinositol transfer protein membrane associated 1)
- PITPNM2 (phosphatidylinositol transfer protein membrane associated 2)
- PITPNM3 (PITPNM family member 3)
- PLA2G10 (phospholipase A2 group X)
- PLA2G12A (phospholipase A2 group XIIA)
- PLA2G12B (phospholipase A2 group XIIB)
- PLA2G15 (phospholipase A2 group XV)
- PLA2G1B (phospholipase A2 group IB)
- PLA2G2A (phospholipase A2 group IIA)
- PLA2G2C (phospholipase A2 group IIC)
- PLA2G2D (phospholipase A2 group IID)
- PLA2G2E (phospholipase A2 group IIE)
- PLA2G2F (phospholipase A2 group IIF)
- PLA2G3 (phospholipase A2 group III)
- PLA2G4A (phospholipase A2 group IVA)
- PLA2G4B (phospholipase A2 group IVB)
- PLA2G4C (phospholipase A2 group IVC)
- PLA2G4D (phospholipase A2 group IVD)
- PLA2G4E (phospholipase A2 group IVE)
- PLA2G4F (phospholipase A2 group IVF)
- PLA2G5 (phospholipase A2 group V)
- PLA2G6 (phospholipase A2 group VI)
- PLB1 (phospholipase B1)
- PLCD3 (phospholipase C delta 3)
- PLD1 (phospholipase D1)
- PLD2 (phospholipase D2)
- PLD3 (phospholipase D family member 3)
- PLD4 (phospholipase D family member 4)
- PLD6 (phospholipase D family member 6)
- PLSCR1 (phospholipid scramblase 1)
- PLSCR2 (phospholipid scramblase 2)
- PLSCR3 (phospholipid scramblase 3)
- PLSCR4 (phospholipid scramblase 4)
- PLSCR5 (phospholipid scramblase family member 5)
- PLTP (phospholipid transfer protein)
- PNPLA6 (patatin like domain 6, lysophospholipase)
- PTDSS1 (phosphatidylserine synthase 1)
- SCGB1A1 (secretoglobin family 1A member 1)
- SGMS1 (sphingomyelin synthase 1)
- SGMS2 (sphingomyelin synthase 2)
